Curated gene-disease associations, Comparative Toxicogenomics Database
Organism: Homo sapiens
Each line gives the genes, then the name.

NUS1 (OMIM 617082) -> CONGENITAL DISORDER OF GLYCOSYLATION, TYPE Iaa
ALG11 (OMIM 613661) -> CONGENITAL DISORDER OF GLYCOSYLATION, TYPE Ip
SRD5A3 (OMIM 612379) -> CONGENITAL DISORDER OF GLYCOSYLATION, TYPE Iq
DDOST (OMIM 614507) -> CONGENITAL DISORDER OF GLYCOSYLATION, TYPE Ir
DPM2 (OMIM 615042) -> CONGENITAL DISORDER OF GLYCOSYLATION, TYPE Iu
STT3A (OMIM 615596) -> CONGENITAL DISORDER OF GLYCOSYLATION, TYPE Iw, AUTOSOMAL RECESSIVE
STT3B (OMIM 615597) -> CONGENITAL DISORDER OF GLYCOSYLATION, TYPE Ix
SSR4 (OMIM 300934) -> CONGENITAL DISORDER OF GLYCOSYLATION, TYPE Iy
PRKD1 (OMIM 617364) -> CONGENITAL HEART DEFECTS AND ECTODERMAL DYSPLASIA
CDK13 (OMIM 617360) -> CONGENITAL HEART DEFECTS, DYSMORPHIC FACIAL FEATURES, AND INTELLECTUAL DEVELOPMENTAL DISORDER
TAB2 (OMIM 614980) -> CONGENITAL HEART DEFECTS, MULTIPLE TYPES, 2
NR2F2 (OMIM 615779) -> CONGENITAL HEART DEFECTS, MULTIPLE TYPES, 4
GDF1 (OMIM 613854) -> CONGENITAL HEART DEFECTS, MULTIPLE TYPES, 6
MYPN (OMIM 617336) -> CONGENITAL MYOPATHY 24
ACTA1 (OMIM 161800) -> CONGENITAL MYOPATHY 2A, TYPICAL, AUTOSOMAL DOMINANT
MYH7 (OMIM 608358) -> CONGENITAL MYOPATHY 7A, MYOSIN STORAGE, AUTOSOMAL DOMINANT
AGBL1 (OMIM 615523) -> CORNEAL DYSTROPHY, FUCHS ENDOTHELIAL, 8
FRMD4A (OMIM 616819) -> CORPUS CALLOSUM, AGENESIS OF, WITH FACIAL ANOMALIES AND CEREBELLAR ATAXIA
TUBB3 (OMIM 614039) -> CORTICAL DYSPLASIA, COMPLEX, WITH OTHER BRAIN MALFORMATIONS 1
DYNC1H1 (OMIM 614563) -> CORTICAL DYSPLASIA, COMPLEX, WITH OTHER BRAIN MALFORMATIONS 13
KIF5C (OMIM 615282) -> CORTICAL DYSPLASIA, COMPLEX, WITH OTHER BRAIN MALFORMATIONS 2
KIF2A (OMIM 615411) -> CORTICAL DYSPLASIA, COMPLEX, WITH OTHER BRAIN MALFORMATIONS 3
TUBG1 (OMIM 615412) -> CORTICAL DYSPLASIA, COMPLEX, WITH OTHER BRAIN MALFORMATIONS 4
TUBB2A (OMIM 615763) -> CORTICAL DYSPLASIA, COMPLEX, WITH OTHER BRAIN MALFORMATIONS 5
TUBB (OMIM 615771) -> CORTICAL DYSPLASIA, COMPLEX, WITH OTHER BRAIN MALFORMATIONS 6
TUBB2B (OMIM 610031) -> CORTICAL DYSPLASIA, COMPLEX, WITH OTHER BRAIN MALFORMATIONS 7
LAMC3 (OMIM 614115) -> CORTICAL MALFORMATIONS, OCCIPITAL
TBX15 (OMIM 260660) -> COUSIN SYNDROME
KLLN (OMIM 615107) -> COWDEN SYNDROME 4
PIK3CA (OMIM 615108) -> COWDEN SYNDROME 5
AKT1 (OMIM 615109) -> COWDEN SYNDROME 6
SEC23B (OMIM 616858) -> COWDEN SYNDROME 7
VSX1 (OMIM 614195) -> CRANIOFACIAL ANOMALIES AND ANTERIOR SEGMENT DYSGENESIS SYNDROME
IL11RA (OMIM 614188) -> CRANIOSYNOSTOSIS AND DENTAL ANOMALIES
CAV3 (OMIM 123320) -> CREATINE PHOSPHOKINASE, ELEVATED SERUM
GLI2 (OMIM 615849) -> CULLER-JONES SYNDROME
ATR (OMIM 614564) -> CUTANEOUS TELANGIECTASIA AND CANCER SYNDROME, FAMILIAL
FBLN5 (OMIM 219100) -> CUTIS LAXA, AUTOSOMAL RECESSIVE, TYPE IA
EFEMP2 (OMIM 614437) -> CUTIS LAXA, AUTOSOMAL RECESSIVE, TYPE IB
ATP6V1E1 (OMIM 617402) -> CUTIS LAXA, AUTOSOMAL RECESSIVE, TYPE IIC
